Organism: Rattus norvegicus
Source: Alliance of Genome Resources disease annotations
Evidence codes: IEA electronic annotation

Associated genes (1):
- Orc1 (origin recognition complex, subunit 1): implicated via orthology, IEA based on ORC1 (Hsa)

Disease: Meier-Gorlin syndrome 1
A Meier-Gorlin syndrome that has material basis in homozygous or compound heterozygous mutation in the ORC1 gene on chromosome 1p32.
Identifier: DOID:0080512
Synonyms: MGORS1; ORC1-related condition
Parent terms: is a autosomal recessive disease; is a Meier-Gorlin syndrome
